Gene set: Persistent hyperinsulinemic hypoglycemia of infancy
Species: Homo sapiens
Database: Enrichr library Rare Diseases GeneRIF Gene Lists
Set type: genes associated with a disease
Resource: https://www.ncbi.nlm.nih.gov/gene/about-generif

Genes (27):
- ABCC8 (ATP binding cassette subfamily C member 8)
- UCP2 (uncoupling protein 2)
- PMM2 (phosphomannomutase 2)
- CACNA1D (calcium voltage-gated channel subunit alpha1 D)
- IGF2 (insulin like growth factor 2)
- SKIL (SKI like proto-oncogene)
- GLUD1 (glutamate dehydrogenase 1)
- FOXA2 (forkhead box A2)
- KMT2D (lysine methyltransferase 2D)
- SAR1A (secretion associated Ras related GTPase 1A)
- MAFA (MAF bZIP transcription factor A)
- KCNQ1OT1 (KCNQ1 opposite strand/antisense transcript 1)
- HK1 (hexokinase 1)
- HADH (hydroxyacyl-CoA dehydrogenase)
- HNF1A (HNF1 homeobox A)
- LEP (leptin)
- DPP4 (dipeptidyl peptidase 4)
- DDC (dopa decarboxylase)
- TP53 (tumor protein p53)
- INS (insulin)
- PAX8 (paired box 8)
- GCK (glucokinase)
- KCNJ11 (potassium inwardly rectifying channel subfamily J member 11)
- TGFBR3 (transforming growth factor beta receptor 3)
- IGF1R (insulin like growth factor 1 receptor)
- HNF4A (hepatocyte nuclear factor 4 alpha)
- NSD1 (nuclear receptor binding SET domain protein 1)
